# anoxia resistant

Organism: Caenorhabditis elegans
Source: WormBase phenotype annotations

Animals fail to respond to trace amounts of oxygen that elicit a response in control animals.

Genes whose perturbation gives this phenotype (5):
- 21ur-15583 (ncRNA): (allele) WBPaper00037959
- daf-2 (Insulin-like receptor subunit beta;Protein kinase domain-containing protein;receptor protein-tyrosine kinase): (allele) WBPaper00046527
- nsy-1 (Mitogen-activated protein kinase kinase kinase nsy-1;mitogen-activated protein kinase kinase kinase): (allele) WBPaper00037959; (RNAi) WBPaper00037959
- sek-1 (Dual specificity mitogen-activated protein kinase kinase sek-1): (allele) WBPaper00037959
- tir-1 (ADP-ribosyl cyclase/cyclic ADP-ribose hydrolase;NAD(+) hydrolase tir-1;Sterile alpha and TIR motif-containing protein 1): (allele) WBPaper00037959

Identifier: WBPhenotype:0001381
Parent terms: is a anoxia response variant
